Organism: Mus musculus
Source: Enrichr library MGI Mammalian Phenotype 2017
Set type: genes associated with a phenotype

Genes (172):
Letm1, Gipr, Mc4r, Npy1r, Slc8a1, Socs7, Tbc1d4, Col5a3, Mlycd, Prkcq, Entpd1, Tnf, Irs1, Cacna1a, Agpat2, Mir375, Gprc6a, Myd88, Akt1, Ceacam1, Slc37a4, Gatm, Pdk4, Thra, Gck,
Klb, Cdkal1, Ern1, Sorbs1, Pik3r1, Irs2, Tlr2, Cd36, Apoe, Samd4, Fabp3, Foxa2, Oxct1, Adipor2, Pfkm, Nr1h2, Gbe1, Kcna3, Slc13a5, Crhr2, Gpr26, Scg5, Mstn, Akt2, Ppargc1a,
Vipr1, Prkab2, Sertad2, Ccr2, Hsd11b1, Treh, Dbh, Fam3b, Slc2a2, F2rl1, Slc5a1, Cav1, Insr, Txnip, Cidea, Crtc2, THUMPD3-AS1, Mbd5, Ppara, Adra1b, Slc2a4, Bcat2, Bmal1, Cdk4, Tlr5,
Sec61a1, Ldlr, Slc2a1, Pla2g1b, Bglap, Oma1, Sik1, Ncor1, Slc22a5, C3, Cisd2, Ghrl, Foxo1, Camkk2, Pde3b, Kl, Cebpa, Rbm4, Acot13, Ghrhr, Sirt1, INS, Cyb5r4, CCL13, Lin28a,
Tnfrsf9, Abcg2, Crebbp, Oca2, Arhgef11, Tcf7l2, Gnas, Plin1, Mark2, Clock, Bscl2, Tsc22d3, Pask, Fgf21, Tlr4, Fmo5, Socs2, Ank2, Mc2r, Adra2a, Lep, Agtr2, Sik3, Epm2aip1, Nos3,
Brs3, St3gal5, Slc27a1, Ica1, Igf1, Il10, Foxa1, Lpin1, Fabp4, Cyp19a1, Mlxipl, Kdm8, Pparg, Chrm3, Ppp1r3c, Ggt1, Mgll, Helz2, Nos2, Prkaa2, Igfbp3, Sim1, Acacb, Arrdc3, Il6,
Gsk3b, Fabp1, Cpe, Adipoq, Prkag3, Sirt6, Cbl, Gckr, Rapgef3, Ak1, Kcnj11, Crh, Arfgef3, Gys2, Ncoa3, G6pc1, Adipor1, Lepr, Nr2c2, Hadh, Ccdc3, Scd1

Gene list: MP:0002078 abnormal glucose homeostasis
